endoderm development (GO:0007492)
Drosophila melanogaster, FlyEnrichr library GO Biological Process GeneRIF Predicted zscore

Set type: genes predicted for the term from their co-expression with genes already linked to it

Genes (81):
- 18w (18 wheeler)
- AGO1 (Argonaute-1)
- ara (araucan)
- bou (boudin)
- bowl (brother of odd with entrails limited)
- ci (cubitus interruptus)
- Cip4 (Cdc42-interacting protein 4)
- Cirl (Calcium-independent receptor for alpha-latrotoxin)
- crb (crumbs)
- CtBP (C-terminal Binding Protein)
- dally (division abnormally delayed)
- Dcp-1 (Death caspase-1)
- Delta (delta)
- Dlish (Dachs ligand with SH3s)
- dlp (dally-like)
- Doc2 (Dorsocross2)
- Doc3 (Dorsocross3)
- dpp (decapentaplegic)
- drl (derailed)
- ds (dachsous)
- E(spl)m7-HLH (Enhancer of split m7, helix-loop-helix)
- ec (echinus)
- ed (echinoid)
- Egfr (Epidermal growth factor receptor)
- elB (elbow B)
- emc (extra macrochaetae)
- en (engrailed)
- Fas3 (Fasciclin 3)
- fj (four-jointed)
- fkh (fork head)
- fra (frazzled)
- ft (fat)
- fz (frizzled)
- fz2 (frizzled 2)
- Gli (Gliotactin)
- grh (grainy head)
- grn (grain)
- gukh (GUK-holder)
- hbs (hibris)
- heph (hephaestus)
- hh (hedgehog)
- hid (head involution defective)
- hth (homothorax)
- Inx2 (Innexin 2)
- Inx3 (Innexin 3)
- jing (jing)
- mid (midline)
- mirr (mirror)
- NetA (Netrin-A)
- nkd (naked cuticle)
- nmo (nemo)
- noc (no ocelli)
- Nrg (Neuroglian)
- Nrx-IV (Neurexin IV)
- numb (numb)
- ogre (optic ganglion reduced)
- pk (prickle)
- PlexB (Plexin B)
- pon (partner of numb)
- Psi (P-element somatic inhibitor)
- ptc (patched)
- robo2 (roundabout 2)
- rols (rolling pebbles)
- S (Star)
- salm (spalt major)
- sano (serrano)
- shg (shotgun)
- sinu (sinuous)
- so (sine oculis)
- Sxl (Sex lethal)
- TBPH (TAR DNA-binding protein-43 homolog)
- tkv (thickveins)
- Toll-7 (Toll-7)
- Tollo (tollo)
- trn (tartan)
- tup (tailup)
- uif (uninflatable)
- Utx (Utx histone demethylase)
- wg (wingless)
- wnd (wallenda)
- Wnt5 (Wnt oncogene analog 5)
